# PD228435

Organism: Homo sapiens
Source: Probes & Drugs

Targets (13):
- HSD17B10 (hydroxysteroid 17-beta dehydrogenase 10): biochemical pActivity 5.35
- ALDH1A1 (aldehyde dehydrogenase 1 family member A1): biochemical pActivity 4.55
- PTK2B (protein tyrosine kinase 2 beta): biochemical pActivity 5.18
- IMPA1 (inositol monophosphatase 1): biochemical pActivity 4.85
- RORC (RAR related orphan receptor C): biochemical pActivity 4.7
- ADRB2 (adrenoceptor beta 2): biochemical pActivity 6.5
- MAPT (microtubule associated protein tau): biochemical pActivity 5.9
- FFP: biochemical pActivity 5.2
- TSHR (thyroid stimulating hormone receptor): biochemical pActivity 4.8
- SMN1 (survival of motor neuron 1, telomeric): biochemical pActivity 4.95
- HPGD (15-hydroxyprostaglandin dehydrogenase): biochemical pActivity 4.55
- KDM4E (lysine demethylase 4E): biochemical pActivity 4.65
- POLB (DNA polymerase beta): biochemical pActivity 4.6
